Organism: Macaca mulatta
Source: Gene Ontology annotations
Aspect: biological process
Evidence codes: IBA biological aspect of ancestor; IEA electronic annotation

Genes annotated directly (3):
- MAF1: involved in, IEA; IBA
- PRDX5 (peroxiredoxin 5): involved in, IEA
- SETD5 (SET domain containing 5): involved in, IEA

GO term: negative regulation of transcription by RNA polymerase III
Any process that stops, prevents, or reduces the frequency, rate or extent of transcription mediated by RNA polymerase III.
Identifier: GO:0016480
Synonyms: down regulation of transcription from RNA polymerase III promoter; down-regulation of transcription from RNA polymerase III promoter; downregulation of transcription from RNA polymerase III promoter; negative regulation of transcription from Pol III promoter; negative regulation of transcription from RNA polymerase III promoter
Parent terms: is a regulation of transcription by RNA polymerase III; is a negative regulation of DNA-templated transcription
Regulates: negatively regulates transcription by RNA polymerase III
